# Short Limbs MP:0000547

Organism: Mus musculus
Source: Enrichr library MGI Mammalian Phenotype Level 4 2024
Set type: genes associated with a phenotype
Resource: http://www.informatics.jax.org/

Genes (90):
- Col1a1 (collagen, type I, alpha 1)
- Prkar1a (protein kinase, cAMP dependent regulatory, type I, alpha)
- Sumf1 (sulfatase modifying factor 1)
- Arsb (arylsulfatase B)
- Ryk (receptor-like tyrosine kinase)
- Ppib (peptidylprolyl isomerase B)
- Chuk (conserved helix-loop-helix ubiquitous kinase)
- Donson (downstream neighbor of SON)
- Ano6 (anoctamin 6)
- Chsy1 (chondroitin sulfate synthase 1)
- Thra (thyroid hormone receptor alpha)
- Dll3 (delta like canonical Notch ligand 3)
- Sc5d (sterol-C5-desaturase)
- Csf1 (colony stimulating factor 1 (macrophage))
- Sp8 (trans-acting transcription factor 8)
- Prkg2 (protein kinase, cGMP-dependent, type II)
- Prrx1 (paired related homeobox 1)
- Hspg2 (perlecan (heparan sulfate proteoglycan 2))
- Pds5b (PDS5 cohesin associated factor B)
- Shh (sonic hedgehog signaling molecule)
- Gli2 (GLI-Kruppel family member GLI2)
- Ifitm5 (interferon induced transmembrane protein 5)
- Chst11 (carbohydrate sulfotransferase 11)
- Vps25 (vacuolar protein sorting 25)
- Fgfr3 (fibroblast growth factor receptor 3)
- Ddr2 (discoidin domain receptor family, member 2)
- Nppc (natriuretic peptide type C)
- Tmem53 (transmembrane protein 53)
- Mia3 (MIA SH3 domain ER export factor 3)
- Kdf1 (keratinocyte differentiation factor 1)
- Bpnt2 (3'(2'), 5'-bisphosphate nucleotidase 2)
- Gusb (glucuronidase, beta)
- Evx2 (even-skipped homeobox 2)
- Satb2 (special AT-rich sequence binding protein 2)
- Clcn7 (chloride channel, voltage-sensitive 7)
- Cilk1 (ciliogenesis associated kinase 1)
- Ror2 (receptor tyrosine kinase-like orphan receptor 2)
- Dyrk2 (dual-specificity tyrosine phosphorylation regulated kinase 2)
- TP63
- Pax8 (paired box 8)
- Gnpat (glyceronephosphate O-acyltransferase)
- Ihh (Indian hedgehog)
- Runx2 (runt related transcription factor 2)
- Kdm6b (KDM1 lysine (K)-specific demethylase 6B)
- Creb3l2 (cAMP responsive element binding protein 3-like 2)
- Nsdhl (NAD(P) dependent steroid dehydrogenase-like)
- Trip11 (thyroid hormone receptor interactor 11)
- Nos3 (nitric oxide synthase 3, endothelial cell)
- Fgf9 (fibroblast growth factor 9)
- Sfn (stratifin)
- Pth1r (parathyroid hormone 1 receptor)
- Rgs10 (regulator of G-protein signalling 10)
- Tnnt3 (troponin T3, skeletal, fast)
- Tcirg1 (T cell, immune regulator 1, ATPase, H+ transporting, lysosomal V0 protein A3)
- Pthlh (parathyroid hormone-like peptide)
- Fos (Fos proto-oncogene, AP-1 transcription factor subunit)
- Pkdcc (protein kinase domain containing, cytoplasmic)
- Col2a1 (collagen, type II, alpha 1)
- Gli3 (GLI-Kruppel family member GLI3)
- Gas1 (growth arrest specific 1)
- Acan (aggrecan)
- Tshr (thyroid stimulating hormone receptor)
- Lrp6 (low density lipoprotein receptor-related protein 6)
- Matn3 (matrilin 3)
- Thrb (thyroid hormone receptor beta)
- Nog (noggin)
- Hoxd12 (homeobox D12)
- Il6st (interleukin 6 signal transducer)
- Zeb1 (zinc finger E-box binding homeobox 1)
- Col27a1 (collagen, type XXVII, alpha 1)
- Cdkn1c (cyclin dependent kinase inhibitor 1C)
- Npr2 (natriuretic peptide receptor 2)
- Slc35d1 (solute carrier family 35 (UDP-glucuronic acid/UDP-N-acetylgalactosamine dual transporter), member D1)
- Acp5 (acid phosphatase 5, tartrate resistant)
- Tnfrsf11a (tumor necrosis factor receptor superfamily, member 11a, NFKB activator)
- Fmn1 (formin 1)
- Evc2 (EvC ciliary complex subunit 2)
- Comp (cartilage oligomeric matrix protein)
- Csgalnact1 (chondroitin sulfate N-acetylgalactosaminyltransferase 1)
- Wdr11 (WD repeat domain 11)
- Mmp14 (matrix metallopeptidase 14 (membrane-inserted))
- Gdf5 (growth differentiation factor 5)
- Evc (EvC ciliary complex subunit 1)
- Foxc1 (forkhead box C1)
- Prickle1 (prickle planar cell polarity protein 1)
- Csf1r (colony stimulating factor 1 receptor)
- Irf6 (interferon regulatory factor 6)
- Wnt5a (WNT family member 5A)
- Twist1 (twist basic helix-loop-helix transcription factor 1)
- Adamtsl2 (ADAMTS-like 2)
